# JEG-3

Organism: Homo sapiens
Source: Harmonizome dataset GDSC Cell Line Gene Expression Profiles
Set type: cell line
Association: gene-cell line associations by differential expression of gene across cell lines
Measurement: gene expression by microarray

High expression (272):
NAV1, FMNL2, ARID3A, ZNF468, KDM5B, TIMM17A, WNT6, MBNL3, TNKS2, HIC2, SOX13, FOXO4, GALT, NCOA3, AAK1, SETD3, RNPEP, TEAD3, PLD2, SLC7A4, ACIN1, CRTC3, LAMA1, ZNF331, SLC36A1,
TAF1B, OPA3, ANKRD6, LRP2, IL36RN, ADAMTSL4, SLC9A1, SNAP23, ATP2B4, GREB1L, GCM1, MOB3B, CTSV, CLK4, CLIC3, GATA6, ZBED1, EP300, CSF2RA, SEMA4C, ATP6V1B1, NLRP2, TEX10, ITSN1, SLC5A6,
B4GALT1, RABIF, DNMT3L, MYL11, SMG1, RFK, PRR5, TEAD1, PAPOLA, CLN3, CPZ, JADE2, CSF1R, CDC23, ZC3H11A, PGF, SLC7A7, CDC14B, NMRK2, AASS, ADIPOR1, MDM4, SLC27A6, CAMSAP2, NR6A1,
CCNE1, NCK2, MSX2, CCDC51, DAG1, ZNF292, GLDC, CLEC1A, RNF38, QKI, CPVL, MPZL1, RMND5B, IGF2BP3, TRPV6, ADAP2, HMGCS1, ALAD, SFTPD, HSD17B1, CLDN6, PSPC1, DDB1, CYB5R1, TFCP2L1,
AMDHD2, AGFG1, SAP30L, CYP11A1, REEP1, PPP4R3A, TOR1AIP2, SYNPO, MYO7A, PGC, SESN1, DNMT3B, REST, VLDLR, FBLN2, PPP1R12B, CREM, ACOX1, LIN28A, NAGK, NME6, FUBP3, CLTA, PRSS8, AP1S1,
GM2A, RP2, DVL3, NAA35, RBM28, CEMIP2, EEA1, SIPA1L1, FOLR1, SNX2, SLC25A16, SGK3, CAPN6, LCAT, APOA2, STS, HSPBAP1, LIMK2, KDM3B, TSC22D2, OR2B6, TGFBR3, HIGD2A, RAB11FIP1, SLC2A3,
SH3GL3, SLC19A2, OLFML1, GAN, SNX5, USP53, SND1, CYP19A1, RNF44, ROR2, RAPGEF2, CGA, GDPD2, IQGAP1, DCAF4, PAK6, ZFHX3, OLAH, DCP2, RASL11B, PRKCH, SNX24, TMCO6, MED12, MAGEA8,
TFAP2C, TCF7L2, TCF7L1, UBE2B, DENND1A, FANCE, TNFRSF10C, PEBP1, SNRPE, INSL4, MOCS1, EDF1, TSR1, PTDSS2, NPPB, AP2A2, SMAD5, ZNF79, DDX41, TOM1, QPRT, AIMP2, GATAD2A, SND1-IT1, NR2C1,
SBNO1, SLC7A8, ARHGAP10, PTGES, BICD2, RREB1, NCOA1, TJP2, HSD3B1, GPRASP3, SNX6, RAPGEF1, CEP85, TMEM97, WNT11, TEAD4, VPS37A, BAHD1, FZD5, LRP1, CDC42SE2, IRX4, DUSP14, BTBD7, LAMC1,
MYO9B, CNNM4, PIP5K1B, ADAM19, RNF31, RGL2, IPO9, LEPROT, SERTAD3, MYH10, ISYNA1, PEG3, SLC19A3, ATMIN, PDPK1, GATA2, GDPD3, CSF3R, CCKBR, CNOT3, MGAT4A, TIAM1, NOL8, FOXN2, TBL1Y,
PDCL, KIAA0894, DLX4, SLC12A4, JADE3, WAC, PCSK5, DENND4C, SLC25A13, GOLGA2, AKAP10, CRYBA2, GPR37, FBXW7, PIEZO1, UBAP2, PAGE4, HOMER1, RXRA, ZBTB10, MXRA8, SEPTIN8

Low expression (274):
RALBP1, PNPO, UBE2J1, RNF5, BCL7A, CKLF, APOO, DYNLL1, CHCHD2, YEATS2, PORCN, RAB26, TTLL1, MRPL16, PML, H1-2, ZHX2, SORD, WIF1, MYD88, LAP3, MCCC2, FBXO38, SH3BGRL3, ELOC,
LZTFL1, SLC25A12, SPAG16, NT5DC2, PKIG, SFXN3, LDHA, CERK, LEMD3, BTN3A1, KBTBD4, RIDA, MTHFR, PCBP4, ZNF532, ATP6V1G2, AP3M2, IFT81, MTERF3, CCHCR1, ZFHX4, PCLO, BID, TNS2, THAP10,
AJAP1, ZRSR2, PENK, TICAM1, KAT2A, H4C3, PEX2, F8A1, MAP3K12, WDR7, PHF20L1, RAVER2, BTN2A1, OLIG2, ZNF365, RHOQ, ZMYM6, CDKN1C, OAZ2, GSTO1, SLC66A2, DYNC2LI1, TRIM68, DHPS, CPQ,
ZNF222, LANCL1, CHST15, EDN3, TRIM14, ENO2, HOXB2, CCDC15, ULBP2, PAAF1, IDUA, SH3BGR, KCNJ1, PRKAR1A, ZFTRAF1, BBS10, PMEPA1, ZNF235, STX10, NENF, ZNF467, POLR3K, ANKH, ALG6, RNF39,
LARP6, ADGRA2, SIGLEC6, LRP3, FLNC, ITGB1BP1, GOLIM4, NABP2, JTB, UBL5, MEST, GUSB, F8, H3C7, GADD45GIP1, ATF7, TBC1D31, SOD1, TK2, COX6C, COL9A1, NIT1, TMEM14A, COX17, NFYB,
ANK2, TRAF5, REPS2, EHHADH, ABHD14A, DHRS4, LPGAT1, NSUN3, TFR2, PRPS2, ORAI3, PYCR3, PAPPA2, ZNF623, RCBTB2, MRPL13, EML1, MAP1B, ZNF706, MPC2, GLCE, CAPG, S100A12, NTHL1, MAPK11,
IRS1, VKORC1, PIGF, KEL, WASHC5, THYN1, UBE2NL, HMGN4, CBR4, MBNL1, DNM3, HOMER3, SLC25A22, NME7, HSPB1, KCNMA1, NDRG4, CA6, CDC37, C1RL, ZNF302, GFRA1, TGFB3, PLP2, ZC3H12A,
ALCAM, ARSL, CBR3, MECOM, ENY2, MACF1, SNX7, GDAP1, DCTN3, IFT38, RPS6KA2, ST6GALNAC4, IDS, EXTL1, ACOT13, ZSCAN26, FCER1A, OR7E24, KIFC3, NETO2, BAAT, PIN1, ZFP36L2, RFX5, TWSG1,
HNF1B, HNF4G, GLTP, PLAGL1, TP53I11, SFI1, CACNB3, ZNF419, TSPO, DECR1, TNFRSF1B, ZNF484, DRAP1, NDUFS2, HBBP1, INTS8, TMEM123, B3GALNT1, GABBR1, TAS2R8, GLT8D1, STXBP5L, SCCPDH, COQ9, CXCL11,
STK39, UQCRQ, TNNC2, APC2, TOR3A, SLC8A1, MTDH, AVPR1B, CYP2R1, GDNF, GLYAT, PCBP3, GLRX2, ANXA4, DERL1, SPTB, WDR5B, PIGP, SLC22A4, CLCA3P, CNTN1, POP1, CCDC82, PDC, IL12A,
NFE2, OXNAD1, EVI2A, AZIN1, COL13A1, UST, FOLH1, MYOZ3, RETSAT, TEK, PRDX4, IGFALS, UBE2W, LAMTOR2, CNP, RHOBTB3, GTF2E2, RFX1, DYRK3, VAMP4, NFATC4, KCNV2, BTN3A3, BBS4
